Organism: Homo sapiens
Source: miEAA, miRWalk GO mature

microRNAs (46):
- hsa-let-7b-5p
- hsa-miR-1-3p
- hsa-miR-101-3p
- hsa-miR-106b-5p
- hsa-miR-124-3p
- hsa-miR-125a-5p
- hsa-miR-125b-5p
- hsa-miR-143-3p
- hsa-miR-149-3p
- hsa-miR-155-5p
- hsa-miR-183-5p
- hsa-miR-184
- hsa-miR-185-5p
- hsa-miR-18a-3p
- hsa-miR-192-5p
- hsa-miR-193b-3p
- hsa-miR-205-5p
- hsa-miR-21-5p
- hsa-miR-215-5p
- hsa-miR-221-3p
- hsa-miR-222-3p
- hsa-miR-26a-5p
- hsa-miR-26b-5p
- hsa-miR-27b-3p
- hsa-miR-302a-3p
- hsa-miR-302b-3p
- hsa-miR-302c-3p
- hsa-miR-302d-3p
- hsa-miR-30a-5p
- hsa-miR-30d-5p
- hsa-miR-320a-3p
- hsa-miR-326
- hsa-miR-335-5p
- hsa-miR-346
- hsa-miR-378a-5p
- hsa-miR-451a
- hsa-miR-483-3p
- hsa-miR-484
- hsa-miR-615-3p
- hsa-miR-671-5p
- hsa-miR-7-5p
- hsa-miR-744-5p
- hsa-miR-766-3p
- hsa-miR-769-3p
- hsa-miR-92a-3p
- hsa-miR-93-3p

microRNA set: GO0005547 phosphatidylinositol 3 4 5 trisphosphate binding
